# KLF15 (KLF transcription factor 15)

Organism: Homo sapiens
Source: ChEA3 tissue library, osteoblast
Content: genes co-expressed with the factor in samples of this tissue

Co-expressed genes (300):
MAOA TMT1A ZBTB16 ACSS1 SVEP1 CEBPD PPARG PIK3R1 GPX3 POM121L3P CCDC69 FBLN1 OBSL1 CFD FAM20A PNMA8B AVIL SLC26A6 CDIPT CSF1 MARCHF10 RGCC IL1R1 MITF ITPKC
IRS2 HR GLUL EVA1C ACVRL1 CLDN7 YPEL4 PDK4 PISD SRPX DPT ISL2 ADM STAT5A PTK2B CCDC102A EEPD1 FMO4 HOXD11 GJD3 HOXA11 RIN2 GRIA1 CEBPB EDNRB
SBNO2 CACNB2 CHST2 IL10RB SYPL2 DKK1 CYP7B1 ADGRA2 C1QTNF7 TLE1 POM121L7P NFIA ADAM33 FOXO3 CFAP126 AC234582.2 CYP27A1 SOD3 WEE1 FAM107A BMF STK11 SRRM3 IL6R PER1
AKR1C2 STOM DAPK2 NR1H3 KIZ ADH1A POM121L9P SOD2 IRAK3 CHRDL1 ZNF497 SOX13 NYNRIN APCDD1 C1R RASL11A RIPOR3 GGT5 CAT STAT3 POM121L1P SLC2A10 SLC43A1 RGMA PRR5
RASL10B YPEL3 CST3 SIX5 ROR2 SPIDR HOXA10 RP11-574F21.3 THRA C15orf61 RASL11B OBSCN TNIP2 GALNT15 ADCY3 ADH1B PAPLN HOXD10 BHLHE22 FAM167B OR7D4 IFITM2 REXO1L2P XPC HEXD
ARID3A OSR2 DAB1 CUBNP3 TBKBP1 PTCH1 ROM1 PLXNC1 CYB5A CLDN23 GDPD5 MAP3K12 EPHB6 ELF1 TNS3 CILP BCRP1 BCL6 LPIN3 S1PR2 ADRA1B NATD1 TWIST1 CHKB-CPT1B DENND2B
TMEM129 CRABP1 PGS1 LDB1 GBGT1 SCN1A BBC3 HS6ST1P1 TMEM98 MTHFR C1RL HIF3A AC114755.3 RP13-88F20.1 TMEM79 ACSL1 ASTN1 OR6Y1 OR52N1 FAXDC2 SLC9A9 CHST7 HLA-E ATP8B4 OR1L4
FAM197Y4 OR7E4P BRINP2 LMTK3 MAML3 PLEKHH3 CD7 CTD-3214H19.16 SORBS1 ORAI3 CH17-39B16.2 RP11-589F5.4 ARAP1 RPL36A-HNRNPH2 ADGRD1 TRANK1 MASP1 MYLKP1 APOD GAA TYMP S1PR3 ALDH1A1 TMEM140 TAS2R38
ZNF519P3 AC009091.1 OR10R2 RP11-113C12.8 MMP7 B3GNT9 RP11-78F17.3 ZNF775 SSH2 FBLN5 MAN2B1 CIMAP1B MAP2 SLC7A5P2 ADH5 RP11-379K17.2 SMPDL3A C1S CTD-2132H18.5 RP11-111F16.2 SAA2-SAA4 TGFBR3 SIM1 AC011295.1 RP3-461F17.2
RPS10P21 PLCD3 LRRC24 TMEM204 SNCAIP MIB2 MEIS3 TNFSF13B UCN RP11-497J7.2 RP11-313I2.10 NAPRT SPRY1 CYP2T1P ZHX3 WHAMM FOXF2 HAND2 TIMP4 HSD11B1 MEIS1 SSPOP PRICKLE2 TTTY25P TCF4
SLC22A17 ARHGEF25 TCIM TNFAIP2 FOXO1 TRIM15 ABCB10P1 IGHV5-78 OR10Z1 OR11K1P OR4K1 PRAMEF15 RP11-1223D19.6 RP11-384D10.1 SIGLEC5 AC003045.1 AC005040.3 AC005477.1 AC008132.14 AC009947.5 AC010492.5 AC114812.5 AC136896.2 ADAD1P2 AP000648.3
BMP6P1 BOD1P2 BPY2 BPY2B BPY2C CA5AP1 CD1E CDY18P CHCHD2P4 CRIP1P2 CRYGA CT47B1 CTB-14A14.1 CTB-1I21.2 CTB-47B8.4 CTC-369M3.1 CTC-523E23.9 CUX2P1 DPPA2P2 FAM166AP2 FDPSP6 FRG2JP GTF3AP6 HELT HMGN2P26
